r6 part of spinal vestibular nucleus
Mus musculus, Enrichr library Allen Brain Atlas

Set type: genes expressed above or below the brain average in a brain structure
Resource: http://www.brain-map.org/

Up-regulated or higher (301):
Aanat, Abca4, Abtb2, Acaa2, Acacb, Acadsb, Acrbp, Adam32, Adam7, Adamts3, Adamts5, Adamts1, Alpl, Anxa9, Arhgap10, Arhgap29, Armc2, Arpc1b, Asb12, Atf1, Atp7a, Batf, Bcl2a1a, Bmp10, Bmpr1a, Bpifc,
Brca1, Brs3, Bst1, C15ORF40, C16ORF72, C17ORF97, C21ORF62, C2ORF40, C3ORF20, C3ORF33, C3ORF62, C4ORF47, C5ar1, C8ORF82, C9ORF173, C9ORF50, Calhm4, Carns1, Cblc, Cc2d1b, Ccdc42, Ccn5, Cd80, Cdc25a, Cdc42bpg,
Cdh17, Cdh3, Cdnf, Cep70, Chrac1, Chrnb1, Ckap2, Cldn14, Cldn2, Clec4n, Cmc1, Cnot2, Col4a6, Col9a3, Cpvl, Creb3l1, CST9L, Ctla4, Ctsk, Cxxc4, CYP2C8, Cytip, Dnajb9, Dram2, Dtymk,
Dusp28, Eci2, Efemp1, Eif2a, Elmod2, Emp1, Epas1, Eya4, Fam161a, Fancm, Fbn1, Fbxo24, Fbxo5, Fbxw10, Fermt3, Fes, Fgfrl1, Fgl1, Fmo5, Folr1, Foxd1, Frmpd1, Gas2, Gen1, Ghrh,
Gja3, Gjb3, Glud1, Gm2a, Gp1ba, Gpaa1, Gpr119, Gpr174, Gsc, Gsdmd, Guca2a, Hbp1, Hccs, Hepacam2, Hibch, Hmgxb4, Hmx1, Hnf4a, Hoxa2, Hoxb2, Hoxc4, Hpdl, Id1, Ido1, Il17d,
Il6, Impg2, Ino80c, Irak1bp1, Itga9, Itgb1bp2, Itih2, Itpr2, Jmy, Kank2, Kcnj1, Kcnj13, KIAA1919, Krt5, Lad1, Nrl, Ldaf1, Lgals3bp, Lif, LOC81691, Lpcat2, Lrrc1, Lsp1, Lyz1, Lyzl6,
Marchf3, Mdga2, Med31, Mfsd2b, Mgmt, Cblif, Miga1, Mmp14, Mmp2, Morc4, Mr1, Mms19, Msx1, Mxra8, Myo1h, Myo5c, Naalad2, Naf1, Ncr1, Ndp, Nectin4, Nfyc, Nipal1, Nod1, Npb,
Nrm, Nup42, Ocel1, Odf1, Ooep, Or1n2, OR1S1, Or51e1, Or51s1, Or6b1, Osm, Otoa, Otop2, Otx2, P2ry2, Pabir2, Pate2, Pax8, Pcdhb5, Pcolce, Pdlim4, Pds5b, Phox2b, Phpt1, Pipox,
Pkn3, Pkp1, Plcd4, Pld1, Polm, Prlr, Prox2, Prss58, Ptger1, Ptgfr, Pth1r, Ptpn7, Ptprc, Qtrt2, R3hdml, Rarres1, Rasip1, Rbak, Rnase11, RNASET2, Rnf152, Rpp14, Rtel1, Rxfp4, S100a13,
S1pr2, SAA2-SAA4, Saxo6, Sdcbp2, Sfrp1, Sgcg, Shc4, Siglec1, Slc16a8, Slc22a8, Slc24a5, Slc2a9, Nat2, Slc40a1, Slc46a1, Slc4a5, Slc6a16, SLCO1B3, Smyd4, Sostdc1, Spast, Sspo, Stard13, Steap1, Steap4,
Stra6, Tas2r146-ps1, Tbata, Tcaf2, Tcn2, Tekt5, Tent5d, Tgfbrap1, Timd4, Timm17a, Tktl1, Tmem101, Tmem169, Tmem207, Tmem232, Tmem237, TP53BP2, Trex2, Trim72, Trpm3, Trpv4, Trpv6, Tsen15, Tsen54, Tspan32,
Tspo, Tyms, Uaca, Ubxn10, Upk3b, Upp1, Vamp8, Vars2, Vps50, Vwa1, Wdr59, Wfdc2, Xkr8, Xpa, Zbtb49, Zc3h12c, Zcwpw2, Zfp689, Zfp69, Zfyve26, Zkscan2, ZNF383, ZNF454, ZNF658, ZNF764

Down-regulated or lower (300):
Abl2, Actr1b, Akr1b10, Angel2, Ank3, Ankrd44, Ankrd46, Anks1b, Ap3b1, Ap3m2, Arhgap21, Arid1b, Arid3b, Ark2c, Arl2bp, Arpc2, Arpc3, Astn1, Atad1, Atg13, Atp11b, Atp6v0c, Atp6v1g2, B3galnt1, Bcap29,
Bex1, Bex4, Bzw1, C11ORF91, C12ORF10, C4ORF29, C6ORF62, Ca4, Cacna2d1, Camk2b, Cbx7, Ccdc28a, Ccnd1, Cdh10, Cdh8, Chd3, Chd5, Cnot6l, Cnpy4, Col25a1, Commd10, Cpne5, Cpne7, Cpsf7, Crhbp,
Crim1, Cryl1, Csmd3, Ctns, Cyb5r4, Cyc1, Cyp46a1, Cyp7b1, Dab1, Dapk1, Dapk2, Dbn1, Dcaf12, Dcaf7, Dctn4, Dgkg, Dhfr, Dhx30, Dmrta1, Dnajc4, Dohh, Dym, Dync1li1, Eef1b2, Efna2,
Eif2b2, Eif2s1, Enc1, Enox1, Erc2, Ero1a, Erp44, Esco1, Evc, Exoc3, Exoc6, Exosc7, Fam76a, Fancb, Fbxl16, Fbxl19, Fbxo25, Fbxw11, Fbxw4, Ferry3, Fgf3, Flrt3, Foxf2, Foxj2, Ftsj3,
Fxr2, Gabbr1, Gabra4, Gabrb2, Gamt, Gap43, Gnao1, Gng4, Gpr142, Gpr4, Gpr83, Gps1, Grip1, Gstp1, Ngb, Hbs1l, Hddc3, Herc1, Hnrnpd, Hnrnpu, Hook1, Hpcal4, Hspa2, Ift38, Igsf8,
Il10rb, Il1rapl1, Jph4, Kansl1, Katnal1, Kbtbd4, Kcnb1, Kctd16, KIAA1467, Kri1, Kynu, Ldb1, Lipc, Llgl2, Lmbr1, Lmbrd1, Lmtk3, LOC728392, Lratd1, Lrfn5, Lrrc3b, Lrrc8d, Lrrtm1, Lsm10, Macroh2a1,
Mageb16, Mansc1, Matn4, Mbd3, Mbd6, Mboat7, Mcfd2, Mdfi, Mical1, Mis12, Mmp16, Mn1, Mrpl35, Mtif2, Mttp, Myt1l, Nck2, Ncoa3, Nedd4l, Nedd8, Nek7, Nell2, Nin, Nlgn2, Nlgn3,
Nob1, Npepps, Nr2f1, Nsf, Nt5dc3, Nucb2, Nucks1, Nxph3, Oaf, Osgep, P4ha1, Pacsin1, Pank1, Parp8, Pcbp4, Pcdh1, Pcdhga12, Pcsk1, Pdzd4, Peli1, Pias2, Pip4k2b, Pkm, Pnma2, Polb,
Ppef2, Pprc1, Prelid1, Prkg2, Prr12, Prrc2b, Psmd3, Psme1, Pten, Ptgs2, Ptprn, Ptprn2, Ptrh2, Rab11fip3, Rab11fip4, Rab24, Rab3c, Ralyl, Rasal1, Rbbp9, Rc3h1, Retreg2, Rflnb, Rgl1, Rgma,
Rhbdl1, Rnasek, Rnf180, Rpl3l, Rprm, Rps21, Rps3, Rtn1, Sar1a, Scn2a, Scn3b, Sdccag8, Selenok, Selenow, Senp2, Sfpq, Sgsm2, Sh3gl3, Sh3yl1, Slc12a7, Slc18a2, Gda, Slc2a13, Slc36a2, Slc4a1ap,
Slc6a7, Sltm, Snrnp70, Snx33, Sox12, Sox2, Spcs1, Spcs2, Spryd3, Srpx2, Srsf3, Ssbp4, Stard7, Stx1a, Stx5a, Sun1, Syn2, Syngap1, Syt5, Taf12, Tbc1d13, Tef, Tfap2c, Tfap2d, Tgfbr1,
Tmbim6, Tmeff2, Tmem183a, Tmem79, Tmod2, Tnfsf15, Tollip, Tpm3, Ube2h, Ube2k, Unc5d, Usp4, Utp15, Utp18, Vamp4, Vps11, Vps33a, Wrnip1, Wwp2, Zfp207, Zfp608, Zic4, Zmynd8, ZNF644, ZNF780A
